Scapula
Homo sapiens, Enrichr library Jensen TISSUES

Set type: genes or proteins expressed in a tissue or cell type
Resource: http://tissues.jensenlab.org/

Genes (11):
- CPLANE1 (ciliogenesis and planar polarity effector complex subunit 1)
- ELOVL2 (ELOVL fatty acid elongase 2)
- EMX2 (empty spiracles homeobox 2)
- GALNT3 (polypeptide N-acetylgalactosaminyltransferase 3)
- LOC100507003
- NOTCH1 (notch receptor 1)
- PAX1 (paired box 1)
- PRKACA (protein kinase cAMP-activated catalytic subunit alpha)
- SMUG1 (single-strand-selective monofunctional uracil-DNA glycosylase 1)
- ST20 (suppressor of tumorigenicity 20)
- TMCO1 (transmembrane and coiled-coil domains 1)
